Disease: autosomal recessive spinocerebellar ataxia 19
Species: Homo sapiens
Database: Alliance of Genome Resources disease annotations
Description: An autosomal recessive cerebellar ataxia that is characterized by postnatal onset of severe progressive sensorineural hearing loss and progressive cerebellar ataxia and that has material basis in homozygous mutation in the SLC9A1 gene on chromosome 1p36.
Identifier: DOID:0080065
Synonyms: Lichtenstein-Knorr syndrome; LIKNS; SCAR19
Parent terms: is a autosomal recessive cerebellar ataxia; is a sensorineural hearing loss; is a primary cerebellar degeneration
Evidence codes: IAGP association of genotype and phenotype

Associated genes (1):
- SLC9A1 (solute carrier family 9 member A1): implicated, IAGP
